Organism: Canis lupus familiaris
Source: Gene Ontology annotations
Aspect: biological process
Evidence codes: IBA biological aspect of ancestor; IEA electronic annotation; ISS sequence or structural similarity

Genes annotated directly (1):
- ARHGEF2 (Rho/Rac guanine nucleotide exchange factor 2): involved in, IEA; ISS

Genes annotated directly: involved in, IEA (12):
- CLASP2 (cytoplasmic linker associated protein 2)
- CAMSAP1 (calmodulin regulated spectrin associated protein 1)
- TTBK2 (tau tubulin kinase 2)
- MAPT (microtubule associated protein tau)
- MAP4 (microtubule associated protein 4)
- MAP2 (microtubule associated protein 2)
- KATNB1 (katanin regulatory subunit B1)
- STMN2 (stathmin 2)
- ATXN7 (ataxin 7)
- NAV3 (neuron navigator 3)
- CLASP1 (cytoplasmic linker associated protein 1)
- TPX2 (TPX2 microtubule nucleation factor)

Genes annotated directly: involved in, IBA; IEA (6):
- CAMSAP2 (calmodulin regulated spectrin associated protein family member 2)
- CAMSAP3 (calmodulin regulated spectrin associated protein family member 3)
- APC2 (APC regulator of WNT signaling pathway 2)
- BMERB1 (bMERB domain containing 1)
- CKAP2 (cytoskeleton associated protein 2)
- APC (APC regulator of WNT signaling pathway)

GO term: negative regulation of microtubule depolymerization
Any process that stops, prevents, or reduces the frequency, rate or extent of microtubule depolymerization; prevention of depolymerization of a microtubule can result from binding by 'capping' at the plus end (e.g. by interaction with another cellular protein of structure) or by exposing microtubules to a stabilizing drug such as taxol.
Identifier: GO:0007026
Synonyms: down regulation of microtubule depolymerization; down-regulation of microtubule depolymerization; downregulation of microtubule depolymerization; microtubule stabilization; negative regulation of microtubule disassembly
Parent terms: is a negative regulation of microtubule polymerization or depolymerization; is a regulation of microtubule depolymerization; is a negative regulation of protein depolymerization; is a negative regulation of supramolecular fiber organization
Regulates: negatively regulates microtubule depolymerization
